microRNA set: positive regulation of stress-activated protein kinase signaling cascade
Species: Homo sapiens
Database: miEAA, miRPathDB GO Biological process mature

microRNAs (9):
- hsa-miR-138-5p
- hsa-miR-141-3p
- hsa-miR-145-5p
- hsa-miR-199a-5p
- hsa-miR-200c-3p
- hsa-miR-205-5p
- hsa-miR-21-5p
- hsa-miR-429
- hsa-miR-490-5p
